GO term: DNA endoreduplication
Species: Rattus norvegicus
Database: Gene Ontology annotations
Description: Regulated re-replication of DNA within a single cell cycle, resulting in an increased cell ploidy. An example of this process occurs in the synthesis of Drosophila salivary gland cell polytene chromosomes.
Identifier: GO:0042023
Synonyms: DNA endoreplication; DNA re-duplication
Parent terms: is a cell cycle DNA replication
Aspect: biological process
Evidence codes: ISO sequence orthology

Genes annotated directly (1):
- Zpr1 (ZPR1 zinc finger): involved in, ISO
